Organism: Homo sapiens
Source: miEAA, GO Annotations indirect mature

microRNAs (119):
hsa-let-7f-2-3p hsa-miR-101-3p hsa-miR-1185-1-3p hsa-miR-1185-2-3p hsa-miR-1202 hsa-miR-1226-3p hsa-miR-1228-3p hsa-miR-1238-3p hsa-miR-124-3p hsa-miR-1255b-2-3p hsa-miR-1277-5p hsa-miR-1278 hsa-miR-1281 hsa-miR-1285-3p hsa-miR-1306-5p hsa-miR-144-3p hsa-miR-150-5p hsa-miR-190a-3p hsa-miR-1915-3p hsa-miR-1976 hsa-miR-3140-3p hsa-miR-3177-5p hsa-miR-3187-5p hsa-miR-329-3p hsa-miR-335-5p
hsa-miR-338-3p hsa-miR-362-3p hsa-miR-365a-5p hsa-miR-365b-5p hsa-miR-3692-5p hsa-miR-3945 hsa-miR-4253 hsa-miR-4279 hsa-miR-4421 hsa-miR-4438 hsa-miR-448 hsa-miR-4505 hsa-miR-4659a-3p hsa-miR-4659b-3p hsa-miR-4666a-5p hsa-miR-4686 hsa-miR-4691-5p hsa-miR-4719 hsa-miR-4722-3p hsa-miR-4726-3p hsa-miR-4731-5p hsa-miR-4778-3p hsa-miR-493-5p hsa-miR-498-5p hsa-miR-5011-5p
hsa-miR-5089-5p hsa-miR-510-3p hsa-miR-513b-5p hsa-miR-5189-5p hsa-miR-5193 hsa-miR-5196-3p hsa-miR-548a-5p hsa-miR-548ab hsa-miR-548ad-5p hsa-miR-548ae-5p hsa-miR-548ak hsa-miR-548am-5p hsa-miR-548ap-5p hsa-miR-548aq-5p hsa-miR-548ar-5p hsa-miR-548as-5p hsa-miR-548au-5p hsa-miR-548ay-5p hsa-miR-548b-5p hsa-miR-548bb-5p hsa-miR-548c-5p hsa-miR-548d-5p hsa-miR-548h-5p hsa-miR-548i hsa-miR-548j-5p
hsa-miR-548n hsa-miR-548o-5p hsa-miR-548w hsa-miR-548y hsa-miR-5581-3p hsa-miR-5589-5p hsa-miR-559 hsa-miR-5699-3p hsa-miR-5787 hsa-miR-582-3p hsa-miR-586 hsa-miR-6071 hsa-miR-612 hsa-miR-617 hsa-miR-619-5p hsa-miR-634 hsa-miR-6504-3p hsa-miR-6506-5p hsa-miR-660-3p hsa-miR-670-3p hsa-miR-6727-3p hsa-miR-6728-3p hsa-miR-6747-3p hsa-miR-6748-3p hsa-miR-6749-3p
hsa-miR-6757-3p hsa-miR-6764-5p hsa-miR-6773-3p hsa-miR-6778-3p hsa-miR-6780a-3p hsa-miR-6792-3p hsa-miR-6814-5p hsa-miR-6815-3p hsa-miR-6840-3p hsa-miR-6860 hsa-miR-6862-5p hsa-miR-6875-3p hsa-miR-6881-3p hsa-miR-7111-3p hsa-miR-7151-3p hsa-miR-8064 hsa-miR-8485 hsa-miR-892b hsa-miR-93-3p

microRNA set: adenylate cyclase inhibiting G protein-coupled glutamate receptor activity (GO:0001640)
